Organism: Mus musculus
Source: miEAA, GO Annotations indirect mature

microRNAs (8):
- mmu-miR-3474
- mmu-miR-743a-3p
- mmu-miR-3089-3p
- mmu-miR-1894-5p
- mmu-miR-34b-5p
- mmu-miR-3473c
- mmu-miR-743b-3p
- mmu-miR-692

microRNA set: semaphorin-plexin signaling pathway involved in bone trabecula morphogenesis (GO:1900220)
